GO term: entrainment of circadian clock by photoperiod
Species: Aspergillus nidulans FGSC A4
Database: Gene Ontology annotations
Description: The synchronization of a circadian rhythm to photoperiod, the intermittent cycle of light (day) and dark (night).
Identifier: GO:0043153
Synonyms: photoentrainment of circadian clock
Parent terms: is a photoperiodism; is a entrainment of circadian clock
Aspect: biological process
Evidence codes: IBA biological aspect of ancestor

Genes annotated directly (1):
- ANIA_00387 (deoxyribodipyrimidine photo-lyase PHR1): involved in, IBA
